Cell Surface Interactions At Vascular Wall R-HSA-202733
Homo sapiens, Enrichr library Reactome 2022

Set type: genes taking part in a curated pathway
Resource: https://reactome.org/download-data

Genes (134):
- SLC7A9 (solute carrier family 7 member 9)
- APOB (apolipoprotein B)
- PTPN11 (protein tyrosine phosphatase non-receptor type 11)
- PECAM1 (platelet and endothelial cell adhesion molecule 1)
- SIRPA (signal regulatory protein alpha)
- PROS1 (protein S)
- MMP1 (matrix metallopeptidase 1)
- PSG11 (pregnancy specific beta-1-glycoprotein 11)
- L1CAM (L1 cell adhesion molecule)
- CD48 (CD48 molecule)
- ITGB1 (integrin subunit beta 1)
- TNFRSF10A (TNF receptor superfamily member 10a)
- SDC2 (syndecan 2)
- TNFRSF10D (TNF receptor superfamily member 10d)
- SLC7A11 (solute carrier family 7 member 11)
- SDC3 (syndecan 3)
- DEAF1 (DEAF1 transcription factor)
- PSG3 (pregnancy specific beta-1-glycoprotein 3)
- PSG9 (pregnancy specific beta-1-glycoprotein 9)
- CEACAM1 (CEA cell adhesion molecule 1)
- GYPC (glycophorin C (Gerbich blood group))
- ANGPT2 (angiopoietin 2)
- TGFB1 (transforming growth factor beta 1)
- SRC (SRC proto-oncogene, non-receptor tyrosine kinase)
- THBD (thrombomodulin)
- CD74 (CD74 molecule)
- SLC7A7 (solute carrier family 7 member 7)
- SIRPG (signal regulatory protein gamma)
- SHC1 (SHC adaptor protein 1)
- GYPE (glycophorin E (MNS blood group))
- SDC4 (syndecan 4)
- GYPB (glycophorin B (MNS blood group))
- TNFRSF10B (TNF receptor superfamily member 10b)
- JAM3 (junctional adhesion molecule 3)
- LYN (LYN proto-oncogene, Src family tyrosine kinase)
- ITGB3 (integrin subunit beta 3)
- SDC1 (syndecan 1)
- SELL (selectin L)
- CD47 (CD47 molecule)
- GLG1 (golgi glycoprotein 1)
- JAM2 (junctional adhesion molecule 2)
- PPIL2 (peptidylprolyl isomerase like 2)
- MERTK (MER proto-oncogene, tyrosine kinase)
- TREM1 (triggering receptor expressed on myeloid cells 1)
- CD44 (CD44 molecule (IN blood group))
- CD99L2 (CD99 molecule like 2)
- GRB14 (growth factor receptor bound protein 14)
- ESAM (endothelial cell adhesion molecule)
- ITGB2 (integrin subunit beta 2)
- SLC3A2 (solute carrier family 3 member 2)
- ATP1B2 (ATPase Na+/K+ transporting subunit beta 2)
- SLC7A5 (solute carrier family 7 member 5)
- PIK3R1 (phosphoinositide-3-kinase regulatory subunit 1)
- MAG (myelin associated glycoprotein)
- SLC16A8 (solute carrier family 16 member 8)
- YES1 (YES proto-oncogene 1, Src family tyrosine kinase)
- PSG2 (pregnancy specific beta-1-glycoprotein 2)
- ITGA3 (integrin subunit alpha 3)
- CD244 (CD244 molecule)
- ANGPT4 (angiopoietin 4)
- CEACAM5 (CEA cell adhesion molecule 5)
- TEK (TEK receptor tyrosine kinase)
- ITGA6 (integrin subunit alpha 6)
- VPREB1 (V-set pre-B cell surrogate light chain 1)
- CD84 (CD84 molecule)
- FCAMR (Fc alpha and mu receptor)
- PROCR (protein C receptor)
- CD99 (CD99 molecule (Xg blood group))
- CD177 (CD177 molecule)
- S100A9 (S100 calcium binding protein A9)
- PSG5 (pregnancy specific beta-1-glycoprotein 5)
- PIK3CA (phosphatidylinositol-4,5-bisphosphate 3-kinase catalytic subunit alpha)
- PSG4 (pregnancy specific beta-1-glycoprotein 4)
- PSG8 (pregnancy specific beta-1-glycoprotein 8)
- ITGAV (integrin subunit alpha V)
- PSG6 (pregnancy specific beta-1-glycoprotein 6)
- PROC (protein C, inactivator of coagulation factors Va and VIIIa)
- ATP1B3 (ATPase Na+/K+ transporting subunit beta 3)
- SELPLG (selectin P ligand)
- INPP5D (inositol polyphosphate-5-phosphatase D)
- GRB7 (growth factor receptor bound protein 7)
- LCK (LCK proto-oncogene, Src family tyrosine kinase)
- DOK2 (docking protein 2)
- SLC7A6 (solute carrier family 7 member 6)
- SLC7A8 (solute carrier family 7 member 8)
- HRAS (HRas proto-oncogene, GTPase)
- GRB2 (growth factor receptor bound protein 2)
- SLC7A10 (solute carrier family 7 member 10)
- PTPN6 (protein tyrosine phosphatase non-receptor type 6)
- ITGAM (integrin subunit alpha M)
- F11R (F11 receptor)
- VPREB3 (V-set pre-B cell surrogate light chain 3)
- PLCG1 (phospholipase C gamma 1)
- SELENOP (selenoprotein P)
- PPIA (peptidylprolyl isomerase A)
- ITGA5 (integrin subunit alpha 5)
- NRAS (NRAS proto-oncogene, GTPase)
- IGLL1 (immunoglobulin lambda like polypeptide 1)
- JCHAIN (joining chain of multimeric IgA and IgM)
- BSG (basigin (Ok blood group))
- TSPAN7 (tetraspanin 7)
- PICK1 (protein interacting with PRKCA 1)
- ITGAL (integrin subunit alpha L)
- CEACAM6 (CEA cell adhesion molecule 6)
- EPCAM (epithelial cell adhesion molecule)
- SLC16A3 (solute carrier family 16 member 3)
- PSG7 (pregnancy specific beta-1-glycoprotein 7)
- CXADR (CXADR cell adhesion molecule)
- OLR1 (oxidized low density lipoprotein receptor 1)
- CEACAM8 (CEA cell adhesion molecule 8)
- PF4V1 (platelet factor 4 variant 1)
- ITGA4 (integrin subunit alpha 4)
- CAV1 (caveolin 1)
- TTF2 (transcription termination factor 2)
- CD58 (CD58 molecule)
- PIK3CB (phosphatidylinositol-4,5-bisphosphate 3-kinase catalytic subunit beta)
- GPC1 (glypican 1)
- GP6 (glycoprotein VI platelet)
- FYN (FYN proto-oncogene, Src family tyrosine kinase)
- IGLL5 (immunoglobulin lambda like polypeptide 5)
- PF4 (platelet factor 4)
- JAML (junction adhesion molecule like)
- ATP1B1 (ATPase Na+/K+ transporting subunit beta 1)
- PIK3R2 (phosphoinositide-3-kinase regulatory subunit 2)
- ANGPT1 (angiopoietin 1)
- SELE (selectin E)
- ITGAX (integrin subunit alpha X)
- SLC16A1 (solute carrier family 16 member 1)
- CD2 (CD2 molecule)
- GAS6 (growth arrest specific 6)
- FCER1G (Fc epsilon receptor Ig)
- SOS1 (SOS Ras/Rac guanine nucleotide exchange factor 1)
- FN1 (fibronectin 1)
- CEACAM21 (CEA cell adhesion molecule 21)
